Organism: Homo sapiens
Source: DSigDB
Evidence: kinase inhibitor profiling, GSK panel

Targets (1):
- KIT (KIT proto-oncogene, receptor tyrosine kinase): 13.41% of control activity at 1uM

Compound: GW278681X
